Organism: Mus musculus
Source: MSigDB 2026.2.Mm, GO biological process

Members (6):
Pld6, Tdrd1, Tdrd5, Tdrd6, Tdrd7, Tdrkh

Gene set: GOBP_OOCYTE_CONSTRUCTION
oocyte construction
Exact source: GO:0007308
